hypoxanthine salvage
Aspergillus nidulans FGSC A4, Gene Ontology annotations

Any process that generates hypoxanthine, 6-hydroxy purine, from derivatives of it without de novo synthesis.

Identifier: GO:0043103
Parent terms: is a purine nucleobase salvage; is a hypoxanthine biosynthetic process
Aspect: biological process
Evidence codes: IEA electronic annotation

Genes annotated directly (1):
- aah1 (adenine deaminase nadA): involved in, IEA
